Relations of Homo sapiens JUP in curated interaction databases, through Pathway Commons

JUP interacts with ABCC2 (BioGRID) [PMID 22939629]; ABCE1 (BioGRID) [PMID 25659154]; ACE2 (BioGRID) [PMID 36057605]; ACTN1 (BioGRID) [PMID 35831314]; ADAR (IntAct) [PMID 22810585]; AFDN (BioGRID) [PMID 34079125]; AHCY (IntAct/BioGRID) [PMID 27684187, 28877994]; ALDOA (BioGRID) [PMID 27684187]; ANLN (BioGRID) [PMID 31586073]; ANXA2 (BioGRID) [PMID 24981860]; APC (BIND/IntAct/BioGRID/HPRD) [PMID 7651399, 8074697, 8628279, 9298899, 11707392, 20936779 and 2 more]; APEX1 (BioGRID) [PMID 27684187]; APRT (BioGRID) [PMID 27684187]; AQP12B (BioGRID) [PMID 33961781]; AR (BioGRID) [PMID 32814769]; ARAF (IntAct/BioGRID) [PMID 29777862, 31980649]; ARCN1 (BioGRID) [PMID 27684187]; ARF6 (BioGRID) [PMID 34079125]; ARG1 (BioGRID) [PMID 24981860]; ARHGAP24 (BioGRID) [PMID 36168627]; ARHGDIA (IntAct/BioGRID/HPRD) [PMID 16169070]; ARMC12 (BioGRID) [PMID 30026490]; ARNT (BioGRID) [PMID 33591636]; ATG16L1 (BioGRID) [PMID 37689310]; ATG9A (BioGRID) [PMID 34369648].
JUP interacts with ATP6AP2 (IntAct/BioGRID) [PMID 26496610]; ATP6V1B2 (BioGRID) [PMID 22863883]; AXIN1 (IntAct/BioGRID/HPRD) [PMID 10488109, 26496610, 26871637]; AXL (IntAct/BioGRID) [PMID 35384245]; B4GALT1 (BioGRID) [PMID 22939629]; BCAR1 (BioGRID) [PMID 35831314]; BCL2L1 (BioGRID) [PMID 27684187]; BGLT3 (BioGRID) [PMID 32347575]; BIRC2 (IntAct/BioGRID/HPRD) [PMID 16189514]; BIRC3 (BioGRID/HPRD) [PMID 16189514, 30948266]; BMI1 (IntAct) [PMID 34316702]; BRAF (BioGRID) [PMID 27684187]; BRCA1 (BioGRID) [PMID 21988832]; BRF2 (IntAct/BioGRID) [PMID 28514442, 33961781]; BTRC (BioGRID/HPRD) [PMID 10803460, 25900982, 37689310]; C11orf52 (BioGRID) [PMID 34079125]; C1QBP (BioGRID) [PMID 22863883]; CAD (BioGRID) [PMID 27684187]; CALM1 (BioGRID) [PMID 27684187]; CALM2 (BioGRID) [PMID 27684187]; CALM3 (BioGRID) [PMID 27684187]; CALML5 (BioGRID) [PMID 24981860]; CAPZB (BioGRID) [PMID 27684187]; CASP14 (BioGRID) [PMID 24981860]; CAT (IntAct/BioGRID) [PMID 26496610].
JUP interacts with CAV1 (BioGRID) [PMID 34079125]; CCAT1 (BioGRID) [PMID 34431227]; CCDC51 (IntAct/BioGRID) [PMID 26186194, 28514442, 33961781]; CCDC8 (BioGRID) [PMID 24711643]; CCNF (BioGRID) [PMID 36114006]; CCR1 (BioGRID) [PMID 33961781]; CDC42 (BioGRID) [PMID 31871319]; CDC73 (BioGRID) [PMID 27462432]; CDH1 (IntAct/BioGRID/HPRD) [PMID 1639850, 7542250, 8074697, 8207061, 9535896, 14517306 and 5 more]; CDH10 (BioGRID) [PMID 24722188]; CDH15 (HPRD) [PMID 9168809]; CDH2 (IntAct/DIP/BioGRID/HPRD) [PMID 1639850, 7650039, 8120095, 14625392, 17098867, 22939629]; CDH3 (BioGRID) [PMID 10910767]; CDH5 (BioGRID/HPRD) [PMID 9434630, 9739078, 12003790, 33961781]; CDH8 (IntAct/BioGRID) [PMID 28514442, 33961781]; CDK1 (IntAct/BioGRID) [PMID 29128334]; CDK15 (IntAct/BioGRID) [PMID 23602568]; CDK2 (BioGRID) [PMID 21319273]; CDK5RAP3 (IntAct) [PMID 17353931]; CEP128 (IntAct/BioGRID) [PMID 26638075]; CEP63 (IntAct) [PMID 35709258]; CFAP298 (BioGRID) [PMID 26186194, 33961781]; CFI (BioGRID) [PMID 33961781]; CFTR (IntAct) [PMID 29924966, 36012204]; CHD3 (BioGRID) [PMID 28977666].
JUP interacts with CHD4 (BioGRID) [PMID 28977666]; CHMP4B (BioGRID) [PMID 31586073]; CHMP4C (BioGRID) [PMID 31586073]; CIAO1 (BioGRID) [PMID 37689310]; CIC (BioGRID) [PMID 29844126]; CIT (BioGRID) [PMID 31586073]; CLDN4 (BioGRID) [PMID 36237976]; CLTC (BioGRID) [PMID 27684187]; COPS5 (IntAct/BioGRID) [PMID 21145461, 31950832]; COQ2 (IntAct/BioGRID) [PMID 29128334]; CREBBP (BioGRID) [PMID 26657156]; CSDE1 (BioGRID) [PMID 22863883]; CSRNP3 (IntAct) [PMID 17924338]; CSTA (BioGRID) [PMID 24981860]; CTNNA1 (IntAct/BioGRID/HPRD) [PMID 7650039, 9110993, 9762469, 14517306, 20936779, 22939629 and 5 more]; CTNNA2 (IntAct/BioGRID) [PMID 7650039, 26344197]; CTNNA3 (IntAct/BioGRID) [PMID 23136403, 23718855, 32296183]; CTNNB1 (BIND/IntAct/DIP/BioGRID/HPRD) [PMID 8120095, 8628279, 9535896, 11136974, 11712088, 11713476 and 8 more]; CTNNBIP1 (BIND/IntAct/BioGRID/HPRD) [PMID 12408825, 16189514, 17353931, 32296183, 33961781]; CTNND1 (BioGRID/HPRD) [PMID 7876318, 9535896, 27684187]; CTTN (IntAct) [PMID 28877994]; CUL2 (IntAct/BioGRID) [PMID 21145461, 22863883]; CUL4B (IntAct/BioGRID) [PMID 21145461]; CUL7 (BioGRID) [PMID 24711643]; CYLD (BioGRID) [PMID 27591049].
JUP interacts with DBN1 (IntAct/BioGRID) [PMID 22939629, 26496610]; DCAF12 (BioGRID) [PMID 37689310]; DCAF6 (BioGRID) [PMID 37689310]; DDOST (BioGRID) [PMID 35271311]; DDX24 (BioGRID) [PMID 35864588]; DDX39B (BioGRID) [PMID 32989256, 35973989]; DDX3X (BioGRID) [PMID 34445801]; DDX6 (IntAct/BioGRID) [PMID 32296183]; DES (BioGRID) [PMID 22939629]; DIRAS3 (BioGRID) [PMID 34079125]; DLD (IntAct/BioGRID) [PMID 29128334]; DNAJC5 (BioGRID) [PMID 33957083]; DPYSL3 (BioGRID) [PMID 22863883]; DSC1 (BioGRID/HPRD) [PMID 9606214, 14673151, 24981860]; DSC2 (BioGRID/HPRD) [PMID 9443898]; DSC3 (BioGRID/HPRD) [PMID 10769211]; DSG1 (IntAct/BioGRID/HPRD) [PMID 7738346, 9606214, 19136012, 24981860]; DSG2 (IntAct/BioGRID/HPRD) [PMID 8749329, 10769205, 11710948, 17559062]; DSG3 (BioGRID/HPRD) [PMID 7738346]; DSP (BIND/IntAct/BioGRID/HPRD) [PMID 9348293, 9739078, 12426320, 17353931, 24981860, 25225338]; DTX2 (BioGRID) [PMID 35198878]; DUSP4 (IntAct/BioGRID) [PMID 31980649]; DYNLL1 (IntAct/BioGRID) [PMID 26496610]; EBAG9 (BioGRID) [PMID 34079125]; ECH1 (IntAct) [PMID 29426014].
JUP interacts with ECT2 (BioGRID) [PMID 31586073]; EED (BioGRID) [PMID 24457600]; EEF1A1 (BioGRID) [PMID 27684187]; EEF2 (BioGRID) [PMID 27684187]; EGFR (IntAct/BioGRID) [PMID 9535896, 14517306, 24658140, 24797263, 25402006, 31980649 and 1 more]; EP300 (BioGRID) [PMID 26657156]; EPAS1 (BioGRID) [PMID 33591636]; EPB41L4A (BioGRID) [PMID 34079125]; EPHA4 (IntAct/BioGRID) [PMID 35384245]; EPHA5 (IntAct/BioGRID) [PMID 35384245]; EPHA7 (IntAct/BioGRID) [PMID 35384245]; EPHB2 (IntAct/BioGRID) [PMID 35384245]; ERBB2 (IntAct/BioGRID/HPRD) [PMID 7702605, 25241761]; ERBB3 (IntAct/BioGRID) [PMID 31980649]; ERCC3 (BioGRID) [PMID 33961781]; ESR1 (IntAct/BioGRID) [PMID 21182205]; EZH2 (BioGRID) [PMID 36517590]; FABP5 (BioGRID) [PMID 24981860]; FANCD2 (BioGRID) [PMID 31180492]; FASN (BioGRID) [PMID 27684187]; FBXO34 (BioGRID) [PMID 36285453]; FBXW7 (BioGRID) [PMID 29408378, 33658012]; FER (HPRD) [PMID 14517306]; FGFR1 (IntAct/BioGRID) [PMID 35384245]; FHL2 (IntAct/BioGRID) [PMID 25416956, 31515488, 32296183].
JUP interacts with FLG2 (BioGRID) [PMID 24981860]; FLNA (IntAct/BioGRID) [PMID 26496610]; FLOT1 (BioGRID) [PMID 34079125]; FNDC3A (BioGRID) [PMID 32963011]; FOXO1 (BioGRID) [PMID 36964488]; FRMD5 (IntAct) [PMID 22846708]; FYN (HPRD) [PMID 14517306]; G3BP1 (IntAct) [PMID 34901782]; GAB1 (IntAct/BioGRID) [PMID 31980649]; GAB2 (IntAct/BioGRID) [PMID 31980649]; GABARAPL1 (IntAct) [PMID 20562859]; GABARAPL2 (IntAct) [PMID 20562859]; GABPA (BioGRID) [PMID 33961781]; GANAB (BioGRID) [PMID 22863883]; GAPDH (BioGRID) [PMID 27684187]; GBF1 (BioGRID) [PMID 31519766]; GH1 (IntAct) [PMID 17353931]; GJA1 (BioGRID) [PMID 34079125]; GJB1 (BioGRID) [PMID 7971964]; GJD3 (BioGRID) [PMID 34079125]; GLDC (BioGRID) [PMID 34244482]; GMCL1 (IntAct/BioGRID) [PMID 26186194, 28514442, 33961781]; GMPPB (BioGRID) [PMID 22863883]; GNB2 (BioGRID) [PMID 37689310]; GOLT1B (IntAct/BioGRID) [PMID 26496610].
JUP interacts with GOT1 (BioGRID) [PMID 33961781]; GPATCH2L (IntAct/BioGRID) [PMID 28514442, 33961781]; GRB10 (IntAct/BioGRID) [PMID 31980649]; GRK5 (BioGRID) [PMID 22952844]; HDAC1 (BioGRID) [PMID 33591636]; HDAC2 (BioGRID) [PMID 30737378, 33591636]; HDAC6 (BioGRID) [PMID 35676659]; HIF1A (BioGRID) [PMID 33591636]; HMGA2 (BioGRID) [PMID 35831314]; HNRNPA1 (BioGRID) [PMID 25324306]; HRC (IntAct) [PMID 17924338]; HRNR (BioGRID) [PMID 24981860]; HSD17B10 (BioGRID) [PMID 27684187]; HSF1 (BioGRID) [PMID 36339263]; HSP90AA1 (BioGRID) [PMID 27684187, 31273033]; HSP90AB1 (BioGRID) [PMID 27684187]; HSPA1A (BioGRID) [PMID 32687490]; HSPA1B (BioGRID) [PMID 32687490]; HSPA4 (BioGRID) [PMID 22863883]; HSPA4L (BioGRID) [PMID 35831314]; HSPA5 (BioGRID) [PMID 27684187]; HSPA7 (BioGRID) [PMID 32687490]; HSPA8 (BioGRID) [PMID 32687490]; HSPB1 (BioGRID) [PMID 27684187]; HSPH1 (BioGRID) [PMID 27684187].
JUP interacts with IARS2 (BioGRID) [PMID 22939629]; IGF1R (BioGRID) [PMID 27684187]; ILF2 (BioGRID) [PMID 22939629]; ILF3 (BioGRID) [PMID 22939629]; INSIG2 (BioGRID) [PMID 19815544]; IQGAP1 (DIP) [PMID 17098867]; ITGB4 (BioGRID) [PMID 22939629]; KCNJ2 (IntAct) [PMID 32541000]; KIAA1549 (BioGRID) [PMID 27684187]; KIF14 (BioGRID) [PMID 31586073]; KIF20A (BioGRID) [PMID 31586073]; KIF23 (BioGRID) [PMID 31586073]; KLC2 (BioGRID) [PMID 35831314]; KLF5 (IntAct/BioGRID) [PMID 35140242]; KLHL11 (BioGRID) [PMID 33961781]; KPLCE (BioGRID) [PMID 24981860]; KPRP (BioGRID) [PMID 24981860]; KRAS (IntAct/BioGRID) [PMID 27684187, 30194290, 34079125]; KRT17 (BioGRID) [PMID 29859926]; L1TD1 (IntAct) [PMID 25702638]; LAMP1 (BioGRID) [PMID 34079125]; LAMTOR1 (BioGRID) [PMID 34079125]; LATS1 (BioGRID) [PMID 35941108]; LCK (BioGRID) [PMID 34079125]; LEF1 (IntAct) [PMID 14661054].
JUP interacts with LGALS7 (BioGRID) [PMID 24981860]; LGALS7B (BioGRID) [PMID 24981860]; LGALS9 (BioGRID) [PMID 17353931, 31995728]; LIG1 (BioGRID) [PMID 35831314]; LILRA3 (BioGRID) [PMID 33961781]; LIMA1 (IntAct/BioGRID) [PMID 26496610]; LIPA (BioGRID) [PMID 35831314]; LMNB1 (BioGRID) [PMID 35831314]; LMNB2 (BioGRID) [PMID 35831314]; LRPPRC (BioGRID) [PMID 27684187]; LYN (BioGRID) [PMID 34079125]; MAP1LC3B (IntAct) [PMID 20562859]; MAP2K1 (BioGRID) [PMID 27684187]; MAPK7 (IntAct/BioGRID) [PMID 23602568]; MAPRE1 (BioGRID) [PMID 29162697]; MAPT (IntAct/BioGRID) [PMID 35063084, 36634849]; MARCKS (BioGRID) [PMID 34079125]; MAX (BioGRID) [PMID 35831314]; MBD5 (BioGRID) [PMID 36180891]; MBD6 (BioGRID) [PMID 36180891]; MCM2 (BioGRID) [PMID 25963833]; MCM3 (BioGRID) [PMID 35831314]; MCM5 (BioGRID) [PMID 25963833, 35831314]; MCM7 (IntAct) [PMID 23764002]; METTL14 (IntAct/BioGRID) [PMID 29507755].
JUP interacts with MOB3C (BioGRID) [PMID 37536630]; MRPL9 (IntAct/BioGRID) [PMID 26496610]; MSH2 (BioGRID) [PMID 22863883]; MSN (BioGRID) [PMID 26344197]; MUC1 (BioGRID/HPRD) [PMID 9139698, 12939402]; MYC (BioGRID) [PMID 29467282, 35013218, 36424410]; MYCN (BioGRID) [PMID 35013218]; MYH9 (BioGRID) [PMID 26496610]; MYL6 (BioGRID) [PMID 27684187]; MYO6 (BioGRID) [PMID 27684187]; NAA25 (DIP) [PMID 17098867]; NAA40 (BioGRID) [PMID 33916271]; NAPA (IntAct) [PMID 28877994]; NAPG (IntAct) [PMID 28877994]; NARS1 (BioGRID) [PMID 22863883]; NBR1 (BioGRID) [PMID 33545068]; NCK1 (IntAct/BioGRID) [PMID 31980649]; NEK2 (BioGRID) [PMID 29863498]; NENF (BioGRID) [PMID 22939629]; NFATC4 (IntAct/BioGRID) [PMID 21988832]; NFKBIE (IntAct/BioGRID/HPRD) [PMID 16189514]; NFYA (BioGRID) [PMID 35831314]; NFYB (BioGRID) [PMID 35831314]; NFYC (BioGRID) [PMID 35831314]; NME1 (BioGRID) [PMID 27684187].
JUP interacts with NPM1 (BioGRID) [PMID 35831314]; NPPA (IntAct/BioGRID) [PMID 28514442, 33961781]; NRAS (IntAct) [PMID 30194290]; NRSN1 (BioGRID) [PMID 33961781]; NSMAF (BioGRID) [PMID 33961781]; NTAQ1 (IntAct/BioGRID/HPRD) [PMID 16189514, 19060904]; NTRK1 (IntAct/BioGRID) [PMID 25921289, 35384245]; NTRK3 (IntAct/BioGRID) [PMID 35384245]; NUDT3 (BioGRID) [PMID 33961781]; OAZ3 (IntAct/BioGRID) [PMID 28514442, 33961781]; OBSL1 (BioGRID) [PMID 24711643]; OCLN (BioGRID) [PMID 34079125]; ODF2 (IntAct) [PMID 35709258]; OGA (BioGRID) [PMID 35831314]; OR2A4 (BioGRID) [PMID 33961781]; OST4 (BioGRID) [PMID 35271311]; PAN2 (BioGRID) [PMID 23398456]; PARD3 (BioGRID) [PMID 34079125]; PARP1 (BioGRID) [PMID 35013556, 35831314]; PDE3A (BioGRID) [PMID 22863883]; PDE4DIP (IntAct/BioGRID) [PMID 28514442, 33961781]; PDPK1 (IntAct/BioGRID) [PMID 31980649]; PEBP1 (IntAct/BioGRID) [PMID 31980649]; PECAM1 (IntAct/BioGRID/HPRD) [PMID 10801826]; PGR (IntAct) [PMID 33846359].
JUP interacts with PHB1 (BioGRID) [PMID 27025967]; PHB2 (IntAct/BioGRID) [PMID 17353931]; PHGDH (IntAct/BioGRID) [PMID 27684187, 28877994]; PHLPP1 (BioGRID) [PMID 33397691]; PI4KA (IntAct/BioGRID) [PMID 28514442]; PI4KAP1 (BioGRID) [PMID 33961781]; PIAS1 (BioGRID) [PMID 34537242]; PIGT (BioGRID) [PMID 33961781]; PIH1D1 (BioGRID) [PMID 28515276]; PINK1 (BioGRID) [PMID 31300519, 33961781]; PIP4K2C (BioGRID) [PMID 35831314]; PKD1 (HPRD) [PMID 11274246]; PKHD1 (BioGRID) [PMID 34079125]; PKP2 (BioGRID/HPRD) [PMID 11790773]; PKP3 (BIND/BioGRID) [PMID 12707304]; PLEC (BioGRID) [PMID 22939629]; PLEKHA4 (BioGRID) [PMID 31091453]; PLEKHA7 (IntAct) [PMID 28877994]; PLOD2 (BioGRID) [PMID 22863883]; PMAIP1 (BioGRID) [PMID 32913203]; POLR2H (BioGRID) [PMID 35831314]; PPP1CA (BioGRID) [PMID 35831314]; PPP1CB (IntAct/BioGRID) [PMID 26496610]; PPP2R2B (IntAct/BioGRID) [PMID 19156129, 33961781]; PRC1 (BioGRID) [PMID 31586073].
JUP interacts with PRDX2 (BioGRID) [PMID 27684187]; PRKAR1A (IntAct/BioGRID) [PMID 31980649]; PRKDC (BioGRID) [PMID 35831314]; PRKN (BioGRID) [PMID 35256949, 35509820]; PRMT1 (BioGRID) [PMID 34728620]; PRPF8 (BioGRID) [PMID 28515276]; PRR35 (IntAct/BioGRID) [PMID 32296183]; PSAT1 (BioGRID) [PMID 27684187]; PSEN1 (BioGRID/HPRD) [PMID 16306047, 19114997]; PSMC5 (BioGRID) [PMID 27684187]; PTDSS1 (BioGRID) [PMID 33961781]; PTEN (BioGRID) [PMID 26561776]; PTK2 (BioGRID) [PMID 35831314]; PTPN14 (BioGRID/HPRD) [PMID 12808048]; PTPRF (BioGRID/HPRD) [PMID 9245795]; PTPRJ (IntAct/HPRD) [PMID 12370829]; PTPRK (BioGRID/HPRD) [PMID 8663237]; PTRH2 (BioGRID) [PMID 22939629]; PXN (BioGRID) [PMID 35831314]; RAB11A (BioGRID) [PMID 34079125]; RAB35 (BioGRID) [PMID 34079125]; RAB5A (IntAct/BioGRID) [PMID 31980649, 34079125]; RAB7A (IntAct/BioGRID) [PMID 26496610, 34432599]; RAB8B (BioGRID) [PMID 12639940]; RABGAP1L (BioGRID) [PMID 35831314].
JUP interacts with RAC1 (BioGRID) [PMID 31871319]; RAC2 (BioGRID) [PMID 31871319]; RAC3 (BioGRID) [PMID 31871319]; RAD51AP1 (IntAct/BioGRID) [PMID 26186194, 28514442]; RALBP1 (IntAct/BioGRID) [PMID 31980649]; RANBP9 (BioGRID) [PMID 34383978]; RARA (BioGRID) [PMID 35831314]; RASA1 (IntAct/BioGRID) [PMID 31980649]; RBM24 (BioGRID) [PMID 26186194, 33961781]; RBM3 (BioGRID) [PMID 26472337]; RHOA (IntAct/BioGRID) [PMID 31871319, 31980649]; RHOB (BioGRID) [PMID 31871319, 34079125]; RHOC (BioGRID) [PMID 31871319]; RHOD (BioGRID) [PMID 31871319]; RHOF (BioGRID) [PMID 31871319]; RHOG (BioGRID) [PMID 31871319]; RHOH (BioGRID) [PMID 31871319]; RHOJ (BioGRID) [PMID 31871319]; RHOQ (BioGRID) [PMID 31871319]; RHOU (BioGRID) [PMID 31871319]; RHOV (BioGRID) [PMID 31871319]; RIBC2 (IntAct/BioGRID/HPRD) [PMID 16189514]; RIPPLY3 (BioGRID) [PMID 33961781]; RMC1 (IntAct/BioGRID) [PMID 33144569]; RND1 (BioGRID) [PMID 31871319].
JUP interacts with RND2 (BioGRID) [PMID 31871319]; RND3 (BioGRID) [PMID 31871319]; RNF123 (BioGRID) [PMID 29676528]; RNF4 (BioGRID) [PMID 29180619]; RNF8 (BioGRID) [PMID 35831895]; ROR1 (IntAct/BioGRID) [PMID 35384245]; RPL10A (BioGRID) [PMID 27684187]; RPL12 (BioGRID) [PMID 27684187]; RPL21 (BioGRID) [PMID 22939629]; RPL28 (BioGRID) [PMID 27684187]; RPLP2 (BioGRID) [PMID 27684187]; RPN1 (IntAct) [PMID 28877994]; RPRD1B (IntAct) [PMID 28877994]; RPS13 (BioGRID) [PMID 27684187]; RPS19 (BioGRID) [PMID 27684187]; RPS2 (BioGRID) [PMID 27684187]; RPS3A (BioGRID) [PMID 27684187]; RPS6KB1 (BioGRID) [PMID 35831314]; RPSA (IntAct) [PMID 28877994]; RRBP1 (IntAct) [PMID 28877994]; RSPH14 (IntAct/BioGRID) [PMID 32296183]; RSPRY1 (IntAct) [PMID 28877994]; RUVBL2 (BioGRID) [PMID 27684187]; RYK (IntAct/BioGRID) [PMID 35384245]; S100A14 (BioGRID) [PMID 24981860].
JUP interacts with SAFB (IntAct) [PMID 28877994]; SAMHD1 (BioGRID) [PMID 22863883]; SCN3B (BioGRID) [PMID 33961781]; SDC4 (IntAct) [PMID 28877994]; SDHA (IntAct/BioGRID) [PMID 29128334]; SEC13 (IntAct) [PMID 28877994]; SEC23A (IntAct) [PMID 28877994]; SEC23B (IntAct) [PMID 28877994]; SEC24C (IntAct) [PMID 28877994]; SEH1L (IntAct) [PMID 28877994]; SEMA7A (IntAct) [PMID 28877994]; SEPHS1 (IntAct) [PMID 28877994]; SEPTIN2 (IntAct) [PMID 28877994]; SEPTIN7 (IntAct) [PMID 28877994]; SERPINB12 (BioGRID) [PMID 24981860]; SERPINH1 (IntAct) [PMID 28877994]; SET (IntAct) [PMID 28877994]; SETD1A (IntAct) [PMID 28877994]; SF1 (IntAct) [PMID 28877994]; SFPQ (IntAct) [PMID 28877994]; SGF29 (IntAct) [PMID 28877994]; SGTA (IntAct) [PMID 28877994]; SH3GL1 (IntAct) [PMID 28877994]; SH3KBP1 (IntAct) [PMID 28877994]; SHC1 (IntAct/BioGRID) [PMID 31980649].
JUP interacts with SHKBP1 (IntAct) [PMID 28877994]; SHOC2 (IntAct/BioGRID) [PMID 31980649]; SIPA1L3 (IntAct) [PMID 28877994]; SLBP (IntAct) [PMID 28877994]; SLC25A44 (BioGRID) [PMID 22939629]; SLC35F2 (BioGRID) [PMID 33961781]; SMN1 (IntAct) [PMID 28877994]; SMN2 (IntAct) [PMID 28877994]; SMTN (IntAct) [PMID 28877994]; SMURF1 (BioGRID) [PMID 34662580]; SNCA (BioGRID) [PMID 36634849]; SNIP1 (BioGRID) [PMID 30404004]; SNRNP70 (IntAct) [PMID 28877994]; SNW1 (IntAct) [PMID 28877994]; SNX9 (IntAct) [PMID 28877994]; SOAT1 (IntAct/BioGRID) [PMID 29128334]; SORBS1 (IntAct) [PMID 28877994]; SORBS2 (IntAct) [PMID 28877994]; SPINT1 (IntAct) [PMID 28877994]; SPOP (BioGRID) [PMID 32905556]; SPSB4 (BioGRID) [PMID 33961781]; SPTAN1 (IntAct/BioGRID) [PMID 27684187, 28877994]; SPTBN1 (IntAct) [PMID 28877994]; SQSTM1 (IntAct) [PMID 28877994]; SRC (IntAct/HPRD) [PMID 14517306, 28877994].
JUP interacts with SRRM2 (IntAct) [PMID 28877994]; SRRT (IntAct/BioGRID) [PMID 28877994, 33961781]; SSR1 (IntAct) [PMID 28877994]; SSUH2 (BioGRID) [PMID 33961781]; ST13 (BioGRID) [PMID 22863883]; ST6GALNAC6 (BioGRID) [PMID 33961781]; ST7 (BioGRID) [PMID 33961781]; STAG1 (BioGRID) [PMID 31010829]; STOML2 (IntAct) [PMID 28877994]; STON2 (IntAct) [PMID 28877994]; STX17 (BioGRID) [PMID 33961781]; STX4 (BioGRID) [PMID 34079125]; STX6 (BioGRID) [PMID 34079125]; STX7 (BioGRID) [PMID 34079125]; STYK1 (IntAct/BioGRID) [PMID 35384245]; SYNPO (IntAct/BioGRID) [PMID 26496610]; TARDBP (BioGRID) [PMID 20020773]; TARS1 (BioGRID) [PMID 27684187]; TBP (BioGRID) [PMID 14517306]; TCF4 (IntAct/BioGRID/HPRD) [PMID 14517306, 14661054, 16306047]; TCF7L2 (BIND/IntAct/BioGRID/HPRD) [PMID 11711551, 11713476, 32296183]; TFCP2 (BioGRID) [PMID 31501420]; TGOLN2 (BioGRID) [PMID 35696571]; TLN1 (BioGRID) [PMID 35831314]; TMEM17 (IntAct/BioGRID) [PMID 26638075].
JUP interacts with TMT1A (BioGRID) [PMID 33961781]; TOP1 (BioGRID) [PMID 35831314]; TP53 (BioGRID) [PMID 32807901]; TPT1 (IntAct) [PMID 27607350]; TRIM14 (BioGRID) [PMID 29053956]; TRIM25 (BioGRID) [PMID 29117863]; TRIM28 (BioGRID) [PMID 35831314]; TRIM31 (BioGRID) [PMID 34650049]; TRIM33 (BioGRID) [PMID 36261009]; TRIM67 (BioGRID) [PMID 36215168]; TRIP4 (BioGRID) [PMID 27684187]; TRMT1 (BioGRID) [PMID 22863883]; TSHZ2 (BioGRID) [PMID 33961781]; TSPAN6 (BioGRID) [PMID 33961781]; TUBA1A (IntAct) [PMID 27291054]; TUBB3 (IntAct) [PMID 27291054]; UBE2O (BioGRID) [PMID 36273042]; UBXN1 (BioGRID) [PMID 26389662]; UPK1A (BioGRID) [PMID 33961781]; USP1 (IntAct/BioGRID) [PMID 19615732]; VCL (BioGRID) [PMID 35831314]; VCP (BioGRID) [PMID 35562734]; VDAC2 (BioGRID) [PMID 31536960]; VHL (BioGRID) [PMID 33591636]; VIRMA (BioGRID) [PMID 29507755].
JUP interacts with VPS4B (BioGRID) [PMID 27684187]; WDR5 (BioGRID) [PMID 33022573]; WWOX (BioGRID) [PMID 24550385]; WWTR1 (IntAct) [PMID 23245942]; XRCC5 (BioGRID) [PMID 22863883, 35831314]; XRCC6 (BioGRID) [PMID 22863883, 27684187, 35831314]; YAP1 (BioGRID) [PMID 31501420]; YEATS4 (IntAct/BioGRID) [PMID 26496610]; YJU2B (IntAct/BioGRID) [PMID 22365833]; YWHAE (BioGRID) [PMID 27684187]; YWHAG (IntAct/BioGRID) [PMID 36931259]; YWHAH (IntAct/BioGRID) [PMID 36931259]; ZBTB18 (IntAct) [PMID 35800763]; ZC3HC1 (BioGRID) [PMID 33961781]; ZDHHC19 (BioGRID) [PMID 33961781]; ZFPL1 (BioGRID) [PMID 34079125]; ZFYVE9 (IntAct/BioGRID/HPRD) [PMID 15231748]; ZIC1 (BioGRID) [PMID 33961781]; ZNF585A (BioGRID) [PMID 26496610]; ZNF598 (BioGRID) [PMID 28685749]; ZRANB1 (BioGRID) [PMID 35944360]; ZSCAN12 (BioGRID) [PMID 33961781]; ZUP1 (BioGRID) [PMID 29563501].
JUP is in a complex with ACTN1 (CORUM) [PMID 11113628]; BCAR1 (CORUM) [PMID 11113628]; CDH1 (CORUM) [PMID 11113628]; CTNNB1 (CORUM) [PMID 11113628]; PKD1 (CORUM) [PMID 11113628]; PTK2 (CORUM) [PMID 11113628]; PXN (CORUM) [PMID 11113628]; SRC (CORUM) [PMID 11113628]; TLN1 (CORUM) [PMID 11113628]; VCL (CORUM) [PMID 11113628].